Set: BL9709 (LIMK1)
Species: Homo sapiens
Database: Harmonizome dataset NURSA Protein Complexes
Set type: protein complex
Association: protein-protein complex associations by identification of protein in complex recovered using IP-MS
Measurement: protein complex by immuno-precipitation followed by mass spectrometry

Genes (18):
HSPB1, HSPA1A, ACTB, FHL3, HSPA8, DIAPH1, TUBB4B, LIMK1, PSMF1, CUL1, ACTBL2, CAPRIN1, TUBA1C, TUBB, HSPA5, HSP90AB1, USP10, EEF1A1
